Transcription factor: BORCS8-MEF2B (BORCS8-MEF2B readthrough)
Species: Homo sapiens
Database: ChEA3 tissue library, urinary
Content: genes co-expressed with the factor in samples of this tissue

Co-expressed genes (300):
SART1, HSF1, POLR2E, SGTA, SH3GL1, NCLN, CIZ1, KLF16, TAF6, AP3D1, ZC3H3, CANT1, AKT1S1, RAB35, PRKCSH, MED16, NELFB, HGH1, TMEM250, TUBB4B, FZR1, CHMP1A, NFKBIL1, MAP2K2, SHARPIN,
MAF1, FPGS, TMUB1, RALY, PSMD3, DYNC2I2, FBXL6, TUBG1, CMC4, ACD, SNAPC2, BCKDK, ARMC6, SMPD4, POMGNT2, CDC37, ABHD16B, CALM3, AGPAT1, KEAP1, FLII, TAB1, XAB2, POLRMT, PEX14,
GTF2H4, GPR137, DOHH, KLC2, RNF126, CLPP, BAG6, SIRT6, FBXW9, RAD23A, CDC20, CDC34, NCKIPSD, PRPF6, B4GALT2, GFUS, ERCC2, SLC25A22, SF3A2, GPKOW, ADCK5, ZNF668, AP2A1, MEPCE, DDX49,
SLC39A3, KIAA2013, CCDC124, SPINDOC, LONP1, LMF2, SAC3D1, CYC1, AC004967.7, PIGT, TK1, ZDHHC12, STX10, UPF1, MRPL2, ADRM1, SF3B4, ELK1, TOR2A, ZFPL1, DRAP1, EEFSEC, PIK3R2, DCAF15, ZNF408,
MLST8, CHLSN, PSMC3, WDR18, MIF, GNA11, SLC35A4, VPS37C, NRM, MLF2, NDOR1, C17orf100, KIFC1, PTBP1, RUVBL2, MPV17L2, MRGBP, GPAA1, PSMB4, SNX8, HDGF, FGFRL1, SSNA1, TRMT61A, MYPOP,
FBXW5, CDCA8, SLC38A12, DDX41, MRPL38, BABAM1, COPE, MRPL4, RAVER1, RANGAP1, DHX38, MYBL2, INTS1, AC002398.9, TMEM161A, RPUSD1, PUF60, CCDC85B, BCL2L12, BOP1, WDR46, DDA1, EMD, POLD2, GNB2,
ARF5, NSUN5, ADPRS, THOP1, SLC52A2, TIGD3, CPTP, ADISSP, ALG3, SLC10A3, CPSF1, URM1, CCHCR1, UBQLN4, GPX4, MDH2, ZNF777, MAP7D1, C11orf68, TEAD4, BCL7B, FARSA, OGFR, UCK1, PPP6R1,
BANF1, HSPBP1, PTGES2, FAM174C, MTCH1, LMNB2, ZNF784, DND1P1, RNF26, MRM1, TMEM187, ASF1B, ACOT7, SLC35B2, ST6GALNAC4, NOC4L, LMAN2, APH1A, GMEB2, REXO4, LRRC46, KLHDC3, CTU2, SIGMAR1, RP5-994D16.12,
HRAS, PTDSS2, STX5, SLC39A7, ATG9A, DOLK, MOSPD3, DHPS, TFDP1, SLC66A1, CSNK1G2, POLR2L, TELO2, CCDC22, REXO1, RUSC1, POLDIP3, KPTN, TSR3, DDX54, OTX1, TRAF7, SMKR1, ATAD3A, TOMM34,
PFDN6, PEX10, TECR, AURKAIP1, IPO4, DHX16, EHD1, NCDN, THAP4, MEN1, IRAK1, BSG, B3GAT3, TMEM214, TUSC1, DDX39A, PPP1CA, TMEM203, CAMK2N2, AP2M1, GDI1, RNF220, NUP62, SF3A1, ZNF296,
WDR5, GSS, ERI3, RELA, PKN3, EIF3G, UBE2S, ZNF837, USP5, TACC3, NACC1, TSSK6, CARM1, VARS1, CALR, PLPPR2, SDF4, DPP9, BTBD2, TAF15, PAQR4, TCF19, GPS1, GTF3C5, C11orf24,
SCAMP3, OAZ1, DNAAF5, ABHD8, YJU2, SZRD1, DDOST, WRNIP1, MRPL9, INTS5, SLC27A4, EIF4H, BAP1, LRRC42, STK40, DNTTIP1, PDAP1, YIF1A, IMP4, PYCR3, NT5DC2, COTL1, RPL8, SYDE1, UBAC1
